Gene list: MP_CARDIA_BIFIDA
Species: Mus musculus
Database: MSigDB 2026.2.Mm, Mammalian Phenotype Ontology
Description: failure of the bilateral myocardial cells to coalesce into a single central heart tube resulting in the presence of two independent hearts
Exact source: MP:0004187

Members (17):
Alg13, Apc, Axin1, Axin2, Chmp5, Flrt3, Foxp4, Furin, Gata4, Hgs, Hif1a, Mesp1, Nckap1, Ovol2, Poglut1, Pten, Zfp568
